Set: mmu-miR-434-3p
Species: Mus musculus
Database: Enrichr library miRTarBase 2017
Set type: experimentally supported targets of a microRNA
Resource: http://mirtarbase.mbc.nctu.edu.tw/

Genes (32):
- Arhgef3 (Rho guanine nucleotide exchange factor 3)
- Arid4b (AT-rich interaction domain 4B)
- Cadm2 (cell adhesion molecule 2)
- Casp8 (caspase 8)
- Chic1 (cysteine-rich hydrophobic domain 1)
- Ctnnb1 (catenin beta 1)
- Cxcr2 (C-X-C motif chemokine receptor 2)
- Dkc1 (dyskeratosis congenita 1, dyskerin)
- Dnaaf11 (dynein axonemal assembly factor 11)
- Dync2i2 (dynein 2 intermediate chain 2)
- Eif5a (eukaryotic translation initiation factor 5A)
- Foxr1 (forkhead box R1)
- Gla (galactosidase, alpha)
- Gpr157 (G protein-coupled receptor 157)
- Hs6st2 (heparan sulfate 6-O-sulfotransferase 2)
- Loxl2 (lysyl oxidase-like 2)
- Mfsd2b (MFSD2 lysolipid transporter B, sphingolipid)
- Moap1 (modulator of apoptosis 1)
- Mrpl51 (mitochondrial ribosomal protein L51)
- Pbld1 (phenazine biosynthesis-like protein domain containing 1)
- Polr2l (polymerase (RNA) II (DNA directed) polypeptide L)
- Prc1 (protein regulator of cytokinesis 1)
- Rtl1 (retrotransposon Gaglike 1)
- Scml4 (Scm polycomb group protein like 4)
- Slc35a3 (solute carrier family 35 (UDP-N-acetylglucosamine (UDP-GlcNAc) transporter), member 3)
- Smad9 (SMAD family member 9)
- Sp9 (trans-acting transcription factor 9)
- Stx8 (syntaxin 8)
- Stxbp2 (syntaxin binding protein 2)
- Trpm3 (transient receptor potential cation channel, subfamily M, member 3)
- Vcan (versican)
- Zc3h12a (zinc finger CCCH type containing 12A)
